# response to exogenous dsRNA

Organism: Homo sapiens
Source: Gene Ontology annotations
Aspect: biological process
Evidence codes: IBA biological aspect of ancestor; IDA direct assay; IEA electronic annotation; IMP mutant phenotype; ISS sequence or structural similarity

Any process that results in a change in state or activity of a cell or an organism (in terms of movement, secretion, enzyme production, gene expression, etc.) as a result of an exogenous double-stranded RNA stimulus.

Genes annotated directly (8):
- IFNB1 (interferon beta 1): acts upstream of or within, IDA PMID:21266579 | involved in, IBA
- IRAK3 (interleukin 1 receptor associated kinase 3): involved in, IEA; ISS PMID:12150927
- RFTN1 (raftlin, lipid raft linker 1): acts upstream of or within, IMP PMID:21266579
- RIGI (RNA sensor RIG-I): acts upstream of or within, ISS | involved in, IEA
- SLC22A4 (solute carrier family 22 member 4): involved in, IEA
- SLC3A2 (solute carrier family 3 member 2): acts upstream of or within, IMP PMID:21266579
- TICAM1 (TIR domain containing adaptor molecule 1): acts upstream of or within, IMP PMID:21266579 | involved in, ISS; IEA
- TLR3 (toll like receptor 3): acts upstream of or within, IDA PMID:21266579 | involved in, IEA

Genes annotated directly: involved in, IBA (14):
- IFNA8 (interferon alpha 8)
- IFNA17 (interferon alpha 17)
- IFNA21 (interferon alpha 21)
- IFNA2 (interferon alpha 2)
- IFNA5 (interferon alpha 5)
- IFNA16 (interferon alpha 16)
- IFNK (interferon kappa)
- IFNA6 (interferon alpha 6)
- IFNE (interferon epsilon)
- IFNA10 (interferon alpha 10)
- IFNA7 (interferon alpha 7)
- IFNW1 (interferon omega 1)
- IFNA14 (interferon alpha 14)
- IFNA4 (interferon alpha 4)

Further genes annotated to more specific terms (14):
CAMP CGAS DHX9 IFIH1 IFIT1 IRF3 MAVS MUL1 OAS1 OAS3 PQBP1 STING1 ZC3HAV1 ZCCHC3

Identifier: GO:0043330
Synonyms: response to exogenous double-stranded RNA
Parent terms: is a response to dsRNA
Child terms with annotated genes: cellular response to exogenous dsRNA (16)
